CARS1 (Homo sapiens): relations recorded in MSigDB transcription factor motif sets

CARS1 has its expression controlled by DDIT3; ELK1; MIF; POU2F1; RFX1.